PAT complex subunits
Homo sapiens, HGNC gene groups

The PAT complex engages nascent transmembrane domains that contain unshielded hydrophilic side chains within the lipid bilayer, and it disengages concomitant with substrate folding. Cells that lack either subunit of the PAT complex show reduced biogenesis of numerous multi-spanning membrane proteins. Thus, the PAT complex is an intramembrane chaperone that protects TMDs during assembly to minimize misfolding of multi-spanning membrane proteins and maintain cellular protein homeostasis. References: PMID:12475939, PMID:33202243, PMID:32814900, PMID:36863267, PMID:36261522.

Identifier: HGNC group 3737
Parent terms: subgroup of Multi-pass translocon complex subunits

Members (2):
- CCDC47 (coiled-coil domain containing 47)
- WDR83OS (WD repeat domain 83 opposite strand)
